Pathway: artemether pharmacokinetics pathway
Species: Rattus norvegicus
Database: Rat Genome Database Pathway Ontology annotations
Description: The pathway of processing - absorption, distribution, metabolism or elimination - of artemether. Genetic variations can result in changes in the availability of the drug.
Identifier: PW:0002356
Parent terms: is a artemether drug pathway
Evidence codes: ISO sequence orthology

Genes annotated directly: ISO from SMPDB (4):
- Cyp3a9 (cytochrome P450, family 3, subfamily a, polypeptide 9)
- Ugt1a9 (UDP glucuronosyltransferase family 1 member A9)
- Ugt2b7 (UDP glucuronosyltransferase family 2 member B7)
- Cyp3a2 (cytochrome P450, family 3, subfamily a, polypeptide 2)
